GO term: gamma-tubulin binding
Species: Xenopus laevis
Database: Gene Ontology annotations
Description: Binding to the microtubule constituent protein gamma-tubulin.
Identifier: GO:0043015
Synonyms: gamma tubulin binding
Parent terms: is a tubulin binding
Aspect: molecular function
Evidence codes: IDA direct assay; IEA electronic annotation; ISS sequence or structural similarity

Genes annotated directly (3):
- b9d2.L (B9 protein domain containing 2 L homeolog): enables, ISS
- cep57l1.L (centrosomal protein 57kDa-like 1 L homeolog): enables, IDA PMID:17803911; IEA
- ckap5.L (cytoskeleton associated protein 5 L homeolog): enables, IDA PMID:32538784

Genes annotated directly: enables, IEA (9):
tubgcp2.L, tubgcp4.S, tubgcp3.S, cep57.S, cep57.L, cep70.L, tubgcp3.L, tubgcp6.L, tubgcp4.L
